Hyperostosis
Homo sapiens, Human Phenotype Ontology gene annotations

Excessive growth or abnormal thickening of bone tissue.

Identifier: HP:0100774
Synonyms: Bone Hypertrophy; Bone overgrowth
Parent terms: is a Abnormal skeletal morphology
Child terms with annotated genes: Cranial hyperostosis (44); Vertebral hyperostosis (2)

Genes with this phenotype in their diseases (15):
- AKT1 (AKT serine/threonine kinase 1): Proteus syndrome (ORPHA:744, frequent)
- CCN2 (cellular communication network factor 2): spondyloepimetaphyseal dysplasia, Li-Shao-Li type (OMIM:621099, 2/2)
- GALNT3 (polypeptide N-acetylgalactosaminyltransferase 3): tumoral calcinosis, hyperphosphatemic, familial, 1 (OMIM:211900, 2/2)
- GJA1 (gap junction protein alpha 1): Oculodentodigital dysplasia (ORPHA:2710, frequent)
- GNAQ (G protein subunit alpha q): Sturge-Weber syndrome (ORPHA:3205, occasional)
- LEMD3 (LEM domain containing 3): Isolated osteopoikilosis (ORPHA:166119, frequent)
- LRP5 (LDL receptor related protein 5): autosomal dominant osteosclerosis, Worth type (OMIM:144750)
- LRP6 (LDL receptor related protein 6): autosomal dominant osteopetrosis 4 (OMIM:621449, 1/1)
- MAP2K1 (mitogen-activated protein kinase kinase 1): melorheostosis (OMIM:155950)
- PIK3CA (phosphatidylinositol-4,5-bisphosphate 3-kinase catalytic subunit alpha): Segmental progressive overgrowth syndrome with fibroadipose hyperplasia (ORPHA:314662, frequent)
- PTEN (phosphatase and tensin homolog): Proteus-like syndrome (ORPHA:2969, very frequent)
- SLCO2A1 (solute carrier organic anion transporter family member 2A1): hypertrophic osteoarthropathy, primary, autosomal recessive, 2 (OMIM:614441)
- TGFB1 (transforming growth factor beta 1): Camurati-Engelmann disease (ORPHA:1328, very frequent)
- TGFB2 (transforming growth factor beta 2): Camurati-Engelmann disease 2 (OMIM:606631)
- WAS (WASP actin nucleation promoting factor): Wiskott-Aldrich syndrome (ORPHA:906, occasional)

Further genes annotated to more specific terms (41):
- TNFRSF11B (TNF receptor superfamily member 11b)
- SLC29A3 (solute carrier family 29 member 3)
- ERCC3 (ERCC excision repair 3, TFIIH core complex helicase subunit)
- PRKAR1A (protein kinase cAMP-dependent type I regulatory subunit alpha)
- TNFRSF11A (TNF receptor superfamily member 11a)
- VCP (valosin containing protein)
- SP7 (Sp7 transcription factor)
- THOC2 (THO complex subunit 2)
- XPA (XPA, DNA damage recognition and repair factor)
- DDB2 (damage specific DNA binding protein 2)
- COL1A1 (collagen type I alpha 1 chain)
- CTNNB1 (catenin beta 1)
- MAN2B1 (mannosidase alpha class 2B member 1)
- TNFSF11 (TNF superfamily member 11)
- GNAS (GNAS complex locus)
- COX4I2 (cytochrome c oxidase subunit 4I2)
- KRAS (KRas proto-oncogene, GTPase)
- FGFR1 (fibroblast growth factor receptor 1)
- ERCC4 (ERCC excision repair 4, endonuclease catalytic subunit)
- ERCC5 (ERCC excision repair 5, endonuclease)
- SOST (sclerostin)
- TCIRG1 (T cell immune regulator 1, ATPase H+ transporting V0 subunit a3)
- CA2 (carbonic anhydrase 2)
- AMER1 (APC membrane recruitment protein 1)
- HNRNPA2B1 (heterogeneous nuclear ribonucleoprotein A2/B1)
- IDUA (alpha-L-iduronidase)
- XPC (XPC complex subunit, DNA damage recognition and repair factor)
- FLNA (filamin A)
- TBXAS1 (thromboxane A synthase 1)
- NOTCH3 (notch receptor 3)
- RPS6KA3 (ribosomal protein S6 kinase A3)
- OSTM1 (osteoclastogenesis associated transmembrane protein 1)
- LRP4 (LDL receptor related protein 4)
- ERCC2 (ERCC excision repair 2, TFIIH core complex helicase subunit)
- ALMS1 (ALMS1 centrosome and basal body associated protein)
- SLC39A14 (solute carrier family 39 member 14)
- PTDSS1 (phosphatidylserine synthase 1)
- ANKH (ANKH inorganic pyrophosphate transport regulator)
- HNRNPA1 (heterogeneous nuclear ribonucleoprotein A1)
- SMAD4 (SMAD family member 4)
- PHEX (phosphate regulating endopeptidase X-linked)
